Organism: Homo sapiens
Source: Enrichr library PFOCR Pathways 2023
Set type: genes read from a pathway figure of a published paper
Resource: https://pfocr.wikipathways.org/

Genes (17):
- ERBB3 (erb-b2 receptor tyrosine kinase 3)
- CDKN1A (cyclin dependent kinase inhibitor 1A)
- CDK3 (cyclin dependent kinase 3)
- IL20RA (interleukin 20 receptor subunit alpha)
- DAPK3 (death associated protein kinase 3)
- INSRR (insulin receptor related receptor)
- CCNA2 (cyclin A2)
- IRS2 (insulin receptor substrate 2)
- KRT27 (keratin 27)
- ERBB4 (erb-b2 receptor tyrosine kinase 4)
- MET (MET proto-oncogene, receptor tyrosine kinase)
- UBTF (upstream binding transcription factor)
- CBLC (Cbl proto-oncogene C)
- RBL2 (RB transcriptional corepressor like 2)
- EEA1 (early endosome antigen 1)
- SKP2 (S-phase kinase associated protein 2)
- GLMN (glomulin)

Gene set: PMC4015830 F2
Study: PMC4015830
